# Olig1 (oligodendrocyte transcription factor 1)

Organism: Mus musculus
Source: RegNetwork

Targets (9):
- Brca1 (breast cancer 1, early onset)
- Cers4 (ceramide synthase 4)
- Chd7 (chromodomain helicase DNA binding protein 7)
- Gtf2a1 (general transcription factor II A, 1)
- Gtf2e1 (general transcription factor II E, polypeptide 1 (alpha subunit))
- Id2 (inhibitor of DNA binding 2)
- Id4 (inhibitor of DNA binding 4)
- Tcf3 (transcription factor 3)
- Zfp292 (zinc finger protein 292)
